Organism: Saccharomyces cerevisiae S288C
Source: Alliance of Genome Resources disease annotations
Evidence codes: IEA electronic annotation

Associated genes (1):
- RAD28 (Rad28p): implicated via orthology, IEA based on ERCC8 (Hsa)

Disease: Cockayne syndrome A
A Cockayne syndrome that has material basis in homozygous or compound heterozygous mutation in the gene encoding the group 8 excision repair cross-complementing protein on chromosome 5q11.
Identifier: DOID:0080907
Synonyms: Cockayne syndrome, classical; Cockayne syndrome type 1; Cockayne syndrome type A; CSA; group A Cockayne syndrome; Type I Cockayne Syndrome
Parent terms: is a Cockayne syndrome
